# G protein activity

Organism: Macaca mulatta
Source: Gene Ontology annotations
Aspect: molecular function
Evidence codes: IBA biological aspect of ancestor; IEA electronic annotation; ISS sequence or structural similarity

A molecular function regulator that cycles between active GTP-bound and inactive GDP-bound states. In its active state, binds to a variety of effector proteins to regulate cellular processes. Intrinsic GTPase activity returns the G protein to its GDP-bound state. The return to the GDP-bound state can be accelerated by the action of a GTPase-activating protein (GAP).

Genes annotated directly (1):
- ADRB3 (adrenoceptor beta 3): enables, IEA; ISS

Genes annotated directly: enables, IEA (101):
A0A5F7ZJN7, ARF1, ARF6, ARL2, CDC42, CRACR2A, ERAS, GNA13, HRAS, IFT27, KAT2A, KRAS, LOC114669717, NRAS, PPM1J, RAB11A, RAB11B, RAB14, RAB17, RAB18, RAB19, RAB1A, RAB1B, RAB20, RAB21,
RAB22A, RAB23, RAB24, RAB25, RAB26, RAB27B, RAB28, RAB29, RAB2A, RAB2B, RAB30, RAB31, RAB32, RAB33A, RAB33B, RAB34, RAB35, RAB36, RAB37, RAB38, RAB39A, RAB3C, RAB41, RAB42, RAB43,
RAB44, RAB4A, RAB4B, RAB5A, RAB5B, RAB5C, RAB6A, RAB6B, RABL2B, RABL3, RABL6, RAC1, RAC2, RAC3, RALA, RALB, RAP1A, RAP1B, RAP2A, RAP2B, RAP2C, RASEF, RASL10A, RASL10B, RASL11A,
RASL11B, RASL12, RERG, RERGL, RHOA, RHOB, RHOBTB1, RHOBTB2, RHOC, RHOD, RHOF, RHOG, RHOH, RHOJ, RHOQ, RHOT2, RHOU, RHOV, RIT1, RIT2, RND1, RND2, RND3, SAR1A, SAR1B,
SLC41A1

Genes annotated directly: enables, IBA; IEA (20):
- GNA11 (G protein subunit alpha 11)
- GNA12 (G protein subunit alpha 12)
- GNAO1 (G protein subunit alpha o1)
- GNAQ (G protein subunit alpha q)
- GNAT2 (G protein subunit alpha transducin 2)
- LOC114675552
- LOC694289
- RAB10 (RAB10, member RAS oncogene family)
- RAB12 (RAB12, member RAS oncogene family)
- RAB15 (RAB15, member RAS oncogene family)
- RAB27A (RAB27A, member RAS oncogene family)
- RAB3A (RAB3A, member RAS oncogene family)
- RAB3B (RAB3B, member RAS oncogene family)
- RAB3D (RAB3D, member RAS oncogene family)
- RAB40A (RAB40A, member RAS oncogene family)
- RAB40AL (RAB40A, member RAS oncogene family-like)
- RAB40B (RAB40B, member RAS oncogene family)
- RAB7B (RAB7B, member RAS oncogene family)
- RAB8B (RAB8B, member RAS oncogene family)
- RAB9A (RAB9A, member RAS oncogene family)

Genes annotated directly: enables, IBA (16):
- GNA14 (G protein subunit alpha 14)
- GNA15 (G protein subunit alpha 15)
- GNAI2 (G protein subunit alpha i2)
- GNAI3 (G protein subunit alpha i3)
- GNAL (G protein subunit alpha L)
- GNAT1 (G protein subunit alpha transducin 1)
- GNAT3 (G protein subunit alpha transducin 3)
- GNAZ (G protein subunit alpha z)
- GNG11 (G protein subunit gamma 11)
- GNG12 (G protein subunit gamma 12)
- GNG2 (G protein subunit gamma 2)
- GNG3 (G protein subunit gamma 3)
- GNG4 (G protein subunit gamma 4)
- GNG5 (G protein subunit gamma 5)
- GNG7 (G protein subunit gamma 7)
- GNGT1 (G protein subunit gamma transducin 1)

Genes annotated directly: enables, IEA; IBA (6):
GNAI1, RAB13, RAB40C, RAB7A, RAB8A, RAB9B

Identifier: GO:0003925
Synonyms: signaling G protein activity
Parent terms: is a GTPase activity; is a molecular function regulator activity
